Paraquat lung
Homo sapiens, Enrichr library Rare Diseases AutoRIF Gene Lists

Set type: genes associated with a disease
Resource: https://amp.pharm.mssm.edu/geneshot/

Genes (18):
ANGPTL2, CST3, EDA, HEBP1, HMOX1, HP, IDE, IL10, IL1B, MPO, MSC, NFE2L2, NFKBIA, REN, SCGB1A1, TGFB1, TLR9, TNF
